cryptococcosis
Mus musculus, Rat Genome Database disease ontology annotations

An opportunistic mycosis that results in fungal infection and has material basis in Cryptococcus neoformans or Cryptococcus gattii.

Identifier: DOID:12053
Synonyms: Busse-Buschke's disease; cryptococcal infection; cryptococcoses; European cryptococcosis; torula; Toruloses
Parent terms: is a fungal infectious disease; is a opportunistic mycosis
Child terms with annotated genes: cryptococcal meningitis (3)
Evidence codes: IEP expression pattern; IMP mutant phenotype; ISO sequence orthology

Genes annotated directly (11):
- Btk (Bruton agammaglobulinemia tyrosine kinase): exacerbates, IMP PMID:23820392
- Ccl2 (C-C motif chemokine ligand 2): IEP PMID:11714821
- Cd40 (CD40 antigen): treatment, IMP PMID:16552046
- Cd86 (CD86 antigen): IEP PMID:16790753
- Chia1 (chitinase, acidic 1): ISO PMID:18482441
- Cxcl15 (C-X-C motif chemokine ligand 15): IEP PMID:27596810
- Il23a (interleukin 23, alpha subunit p19): severity, IMP PMID:16393998; IMP PMID:22342846
- Il33 (interleukin 33): IEP PMID:27596810
- Il4ra (interleukin 4 receptor, alpha): IMP PMID:18954266
- Marco (macrophage receptor with collagenous structure): disease progression, IMP PMID:28298522
- Sftpc (surfactant associated protein C): IEP PMID:27596810

Further genes annotated to more specific terms (3):
- Cd274 (CD274 antigen)
- Mbl2 (mannose-binding lectin (protein C) 2)
- Pdcd1 (programmed cell death 1)
